Organism: Mus musculus
Source: MSigDB 2026.2.Mm, GO molecular function

Members (5):
- Nsun2 (NOL1/NOP2/Sun domain family member 2)
- Nsun3 (NOL1/NOP2/Sun domain family member 3)
- Nsun4 (NOL1/NOP2/Sun domain family, member 4)
- Nsun6 (NOL1/NOP2/Sun domain family member 6)
- Trdmt1 (tRNA aspartic acid methyltransferase 1)

Gene set: GOMF_TRNA_CYTIDINE_N5_METHYLTRANSFERASE_ACTIVITY
tRNA (cytidine-N5)-methyltransferase activity
Exact source: GO:0016428
